Organism: Rattus norvegicus
Source: Gene Ontology annotations
Aspect: biological process
Evidence codes: IEA electronic annotation; IMP mutant phenotype; ISO sequence orthology; ISS sequence or structural similarity

Genes annotated directly (8):
- Plxnb3 (plexin B3): involved in, IMP PMID:20696765
- Slit2 (slit guidance ligand 2): involved in, ISO
- Cfl1 (cofilin 1): involved in, IMP PMID:24093776
- Mir196a2 (microRNA 196a-2): involved in, ISO
- Hrg (histidine-rich glycoprotein): involved in, ISS; ISO
- Abi3 (ABI family, member 3): involved in, IEA; ISO
- Mir196a1 (microRNA 196a-1): involved in, ISO
- Hrgl1 (histidine-rich glycoprotein like 1): involved in, ISS; ISO

GO term: negative regulation of lamellipodium assembly
Any process that decreases the rate, frequency or extent of the formation of a lamellipodium, a thin sheetlike extension of the surface of a migrating cell.
Identifier: GO:0010593
Parent terms: is a regulation of lamellipodium assembly; is a negative regulation of plasma membrane bounded cell projection assembly; is a negative regulation of lamellipodium organization
Regulates: negatively regulates lamellipodium assembly
